response to corticosterone
Homo sapiens, Harmonizome dataset GO Biological Process Annotations 2015

Any process that results in a change in state or activity of a cell or an organism (in terms of movement, secretion, enzyme production, gene expression, etc.) as a result of a corticosterone stimulus. Corticosterone is a 21 carbon steroid hormone of the corticosteroid type, produced in the cortex of the adrenal glands. In many species, corticosterone is the principal glucocorticoid, involved in regulation of fuel metabolism, immune reactions, and stress responses. (Gene Ontology, GO_0051412)

Link: http://amigo.geneontology.org/amigo/term/GO:0051412
Set type: biological process

Genes (21):
AANAT, BDH1, CYP11A1, TRH, NTRK3, STAR, SLC18A2, CCND1, FOSL2, FOS, SERPINA7, FOSL1, NEFL, CRH, TH, FOSB, MAOB, AVPR1A, UCN3, CDKN1A, JUNB
